Set: ARID3A
Organism: Homo sapiens
Source: Harmonizome dataset ENCODE Transcription Factor Targets (part 1 of 4)
Set type: transcription factor
Association: target gene-transcription factor associations by binding of transcription factor near transcription start site of gene
Measurement: transcription factor DNA-binding by ChIP-seq
AT rich interactive domain 3A (BRIGHT-like). This gene encodes a member of the ARID (AT-rich interaction domain) family of DNA binding proteins. It was found by homology to the Drosophila dead ringer gene, which is important for normal embryogenesis. Other ARID family members have roles in embryonic patterning, cell lineage gene regulation, cell cycle control, transcriptional regulation, and possibly in chromatin structure modification. [provided by RefSeq, Jul 2008] (NCBI Entrez Gene Database, 1820)
Link: http://www.ncbi.nlm.nih.gov/gene/1820

Genes (10898):
NOL4L, FAM76B, PML, LOC100272217, SULT1C4, PRDM15, TDRD7, THOP1, IL12B, FLYWCH1, IER3IP1, CMTR1, IRGQ, MAU2, AZGP1, KRTCAP2, CMBL, CEP63, LRRC28, POP4, MIR3191, TRUB1, CTNNBIP1, SART1, PIGM,
CCND2, LEPR, POLR2J4, GLTP, POLR3E, HGS, CAPS2, MRPL55, CDCA3, PYDC1, SGF29, TMEM201, MTMR2, SRSF4, NXT2, TEX14, CREB3L2, STUM, SORBS1, PRICKLE4, ORC2, EDF1, TMUB2, ANKRD39, CSK,
GMCL2, CST9L, FBXO11, SOCS6, FBXO30, GXYLT2, TM9SF2, EIF3D, ABCD1, NFKBIL1, LIMA1, PIP4K2B, ADCY10, SMARCA2, CHCHD1, CDH24, CBARP, NAPG, MDH1, MBLAC2, CORIN, HMGB1, TREML1, EOLA1, IMMT,
USP27X, C8orf44, CTHRC1, CES1P1, CDC73, DDX3Y, TSLIG3C, GUSBP1, LGR5, SNORD36B, PFKFB1, SNX14, USP13, SLC29A4, PIPOX, USP8, TOB2, GRIN2A, SMYD4, SS18L2, CRELD2, MIR1205, CPE, MIR4505, DONSON,
RNF19A, NUDT4, RSL24D1, IL6R, TMEM208, RAPGEF6, MEGF8, ORAI1, MIR3130-2, SNX22, SLC25A12, DPY30, NUDT7, RBP5, CDK16, DFFB, NUP188, MAP4K5, POMP, MRPS5, BET1L, SLC22A31, ELAPOR1, FERRY3, CAB39,
MIR4453, LOXL4, NFE2, UBA3, RBM48, CHRNA1, HSD17B7, ORC6, TMEM50A, UGT2B7, ETV6, DEPDC4, CDC7, SAMD15, DHTKD1, KCNB1, CD46, RPP14, LYSMD3, C11orf71, RANBP6, PYCR3, ACOT1, MRPS33, MFSD12,
TBL3, RBM15, RAB11FIP3, SMARCD1, UBA52, GTSE1, PNPO, CEP120, ESPNP, NFE2L2, LOC441204, TSLIG3A, NELFB, MPI, NOB1, ADAM28, RARS1, KIAA1143, ARMC1, EEF2, SNRPD3, LRFN2, CDPF1, MRPS28, C1GALT1,
TOM1L1, CEP43, SVBP, ACVR2A, PALB2, ANKRD40CL, MTG2, SLC16A1, MED24, CRYGC, OR8G2P, ACTN4, FOXQ1, CLPP, EHD2, LOC440700, ETAA1, RAD21-AS1, MINDY2, SNX11, GABPB1-IT1, DTNBP1, POP5, SNAI1, COPG2,
USP3, AIM2, PRRC2C, LIX1L, RPL24, USP38, PRSS27, SLC14A1, CCDC47, MAGOH, SNORD61, SLC5A9, SMG7-AS1, CAPNS1, SPECC1L, INKA1, GRAP2, TRIM35, IFT80, SDHA, SLC16A13, DTX4, SET, SEC31B, EIF6,
PKP3, NTSR2, PSMB7, DNMT3A, LITAF, H3C1, PWWP2B, CENPA, COX16, PI4K2A, ETNPPL, FOXJ3, MYCL, SSB, TRIOBP, MC1R, GPER1, FGD4, RPTOR, PITPNA, NET1, BRD8, MON1A, UBE2S, TRIP6,
SPATA2, USP21, COX7C, PDGFA, CHTOP, INSIG1, MIR1908, LUC7L2, GGPS1, MINK1, FAHD1, NRIP3, RIT1, KCNAB2, MAP1B, RNF121, NUP93, GM2A, RHOD, CNP, PTPN1, FOXD2, BTN2A1, MIR3651, SPEN,
TRMT5, TLR3, RIOK2, CD93, DAB2, TMA16, HES4, TAF2, ITFG1, RPL10, SDHAP3, PCYOX1L, TSKU, UBR3, ALKBH4, GNPAT, MIR449A, FPR3, RGS4, NDUFV2, ODF2, BOLA3-DT, TMED6, SDHAF3, TMEM116,
RXRA, GCFC2, HSPA9, EPG5, HNRNPR, TRAPPC1, FKBP10, ELAVL3, RBM14-RBM4, GSTM2, CLDN22, PRKAG1, RANGRF, CLDN12, HSD17B14, TXNDC17, TMX3, RPL15, MIR4437, TSPAN15, OR52M1, SNORA21, MIR4803, NBR2, PAPLN,
TSR2, FOSL1, SC5D, H3C10, SLC39A9, AP3S1, FAR1, TTC33, DBI, BRMS1L, NEDD4, FUS, SLC2A8, TNPO2, RAB10, EPHA10, QSOX1, IL4R, LIN52, EHBP1L1, CWF19L1, PPIA, PDK3, EXOC1, ELOB,
SFTPA1, PANK1, LINC00239, EPHX2, FGF5, CORO1A, PLEC, CSKMT, NDFIP1, AKR1A1, FAM241B, SRARP, SERPINA5, MAIP1, DENND6B, CKAP2, NSG2, SCARNA2, RCOR1, PAK1, COPB2, SHLD1, CCDC87, BCL2L11, RNGTT,
SLC4A2, PARP4, DRAXIN, PLA2G12A, UFSP2, KIF20B, OAZ3, PPP1R3E, C3orf80, RND3, GTF3C1, CFAP97, FAT1, IWS1, PARP16, SLC25A13, MAN1B1, PPM1D, MT1IP, ABCB4, LEAP2, TSFM, LOC100506713, MGC12916, TSPAN13,
TRMT1L, RHBDD3, ST6GALNAC4, GIGYF2, LPAL2, SLC22A20P, RNASEK, PPP4C, AP2M1, NEU1, SEPT5-GP1BB, TFPI, PKP4, FBH1, CLSTN3, TRIP4, GOLGA8B, SLC30A10, ERP29, MRI1, RNU12, KIF1C, EIF2S1, ANO6, CATIP,
CDK17, ITGB1BP1, NUDT15, NUF2, TUT1, CCDC88C, DCLRE1A, PKD2L2, NMRAL2P, PRKN, PAQR4, TAF9, AQP6, SAA4, DNAJC11, AP4S1, SELENOT, CSTPP1, ARID3A, RGMB, CAV1, TMEM250, DEDD2, EXOSC9, FBXO43,
B3GLCT, CIAO2A, TTC19, TJAP1, TMEM14B, ATP5F1E, TXNRD2, ERICH1, MKS1, TCF7L2, TRMT2A, B9D1, ANGEL2, IGSF22, KLRF2, AP5S1, PLPBP, GLO1, TIPIN, TATDN1, SLC5A6, HACL1, RAB3GAP1, CFAP119, AP4M1,
LOC100131564, HOXA4, GRK6, RAB34, PSTPIP2, INSM2, KATNBL1, LINC03040, MBD3, ADGRG7, MIR4469, POLR3F, CDKL3, CBY3, HDAC3, TBPL1, TDG, NRDC, KLF1, DPH7, GJA9-MYCBP, CNPY4, TIMM22, GPATCH2L, PAPOLA,
NT5E, OGG1, KDM4A, GOT2, TMEM164, C1orf174, LRTOMT, AGO2, IKZF2, BAZ2A, FGF18, FNIP2, SLC38A10, FAM222A, PCNAP1, SNHG1, DHX37, PAN3-AS1, GPCPD1, EXT1, DDX1, TRIM44, PIGX, PARS2, APOL1,
GUSBP2, TAF10, UBXN4, CIRBP-AS1, SH3BP5, SLC75A1, SEPTIN6, AFDN, ARHGAP11B, CFLAR, IQCN, H2AC11, LPA, CKLF-CMTM1, LRRC46, HERC4, HMMR, NEDD4L, TP53TG1, MIR4677, JUND, CHCHD3, HMG20B, GUK1, INO80E,
TAF1D, TRMT10C, MEMO1, KIAA1549, CALM3, SPART-AS1, CEMIP2, RBM10, SCAMP4, PTOV1, SNTA1, H4C8, DIP2A, PGAP3, UBR7, ENDOV, ACTR3B, MZT1, DRC3, CHD6, SINHCAF, TOMM20, EIF4E, ARFGAP3, MGST2,
EIF2D, MIR4658, CRABP2, NOP14-AS1, GTF2A1, ICAM5, E2F7, PRDM10-DT, DEXI, AIG1, P3H4, SNAPIN, RHBG, FJX1, PEX6, LINC00242, SERPINB1, BIN3, LOC646938, GAB1, SPAG4, UBA2, GFI1B, FKBP1B, TSPAN14,
IL15RA, IFRD1, MED23, DPP4, HTT-AS, PNRC2, TIMELESS, SEC61A1, CACTIN, PRORP, NKX3-2, PRTG, LRRC42, KMT2A, CEP152, MIMS1, BTBD19, VAMP5, ATP5MGL, RAB8B, RARS2, RASSF7, PTPRM, TSPAN7, PURA,
TCEAL8, IRF3, RTTN, PCBD1, PNISR, MIR4530, FAAP100, ELOVL1, VMA22, ACTR3, TOPBP1, VMA12, TADA2B, NRSN1, PNPLA3, MIR658, PDE7A, KLC3, PIEZO1, ANXA3, PLA2G15, DTD2, DGKA, AARS1, TAOK3,
ODAD3, TMEM33, GRK4, UHRF1, LOC642236, TMED3, SCARNA20, LMNA, GRB7, GPR176, CPT1A, TRPC1, DNAI7, SCYL3, SCARA5, FNTB, ATP2B2, PHF20, MAP3K13, DIPK1A, SP8, PELI3, HNRNPA1, SPSB3, PRKRA,
SFRP4, HPX, NDUFS7, SERINC3, TIMM8A, NR1H3, SNORD92, NRBF2, TMEM131L, RNF144B, MDP1, ADARB1, THAP4, HAO1, SMAD2, FAM168B, MEAF6, ATP5F1D, TEAD1, TYMS, CFAP43, LOC100507577, OSBPL11, ASPHD1, GDPGP1,
PRR11, MIR10A, PCED1A, POLR2M, MMGT1, BCAT1, RB1CC1, LOC644961, C1orf53, ITGA1, ACTMAP, GLCE, BANF1, MAPK8IP1, PDXK, CCDC117, GALNT5, TNNC1, TSSK6, SOX4, IER3, NFIB, MED19, LRRC45, PWP2,
EPHA4, PSMA3, PHYH, METTL21A, ATP6V0D1, LINC01011, UBAP2, AKAP9, ETV4, TOMM40, UGDH, UBE2L6, ANKRD42, HSF2, CA5A, ASXL2, COL4A5, VAPA, TBC1D4, GPC2, BET1, SLC17A1, MIR215, CENPS, THAP8,
MRPS34, ASIC1, AGPAT4, ERMN, DDX6, PHLDA1, PGRMC2, GRIPAP1, ROPN1L, HCG25, GPR156, AKAIN1, DNAH8, RMND5B, INTS7, CDC42EP4, PLAUR, RALBP1, NUDT16, RAD23B, LOC728730, BTBD18, EMC3, KHSRP, TULP2,
TAF8, EFHC1, RPIA, PDF, CCDC148, SNRPD2, LOC100506207, GSTK1, STEAP1, FAM217B, TXNDC11, BCAT2, JPT1, RDH13, MIR3175, ELK4, COA5, JAK1, GPBP1L1, MIB1, JAM3, SLC66A1, DENND6A, SLC66A2, SLC7A11,
C9orf40, BDNF-AS, CCDC137, PDIA4, OR51V1, RNF157, TSNAX-DISC1, LINC00520, PTPRF, OTUD3, PDS5B, SPEN-AS1, TM2D2, STRIP1, CERS5, RAD9A, DNAJB3P, HSPA4, PHGDH, ASF1B, CHRNB1, UBTF, MAP3K9, ENTPD6, CD300LG,
MAGIX, LYSET, MYL6, GANAB, DCLRE1C, CASP8AP2, DHODH, TP53INP1, PLS3, SLC36A1, DCUN1D4, LRRC37A3, MIR3917, DNAI1, CLEC2B, LINC00235, PPTC7, P4HA1, CTIF, ALG12, RB1, NINL, MCL1, ARB2A, TMCO6,
NT5C1A, LRRC8A, ASIC4, DBNL, ALKBH2, CHAC2, GJA10, COX5A, AGO4, TRADD, IGSF1, RBX1, SLC35G6, TSPOAP1, UBIAD1, SLC25A24, MIR195, HEPACAM2, UTP11, CXCL1, RPS5, TCF3, INSR, C20orf96, TMEM179B,
MAST3, NMRK1, HFM1, CLN3, NMT1, CYP4V2, MS4A6E, NOC2L, NECTIN1, POLR3K, COX19, NMI, POLR1D, SEC23A, SPRY1, GHRLOS, TSPAN12, NAPA, LINC00254, FOXP1, OSBPL3, PTCD3, SLC25A18, MZT2A, C1RL-AS1,
SATL1, ATAD1, SIRT5, TIMM21, DENND2B, FANCF, LOC728175, PNKD, CAMSAP2, R3HCC1, FAM91A1, SNORA64, GP2, LARS1, PPP1R7, STK11, CXorf66, AP1AR, LIPT2, CIROZ, HPS3, C1R, CLDND1, RPA2, ICMT,
SESN1, SLAIN2, SNAR-C4, SLC38A8, HINT2, EIF5A2, RNF151, FSCN1, ANKAR, SDHB, TMEM87B, CYBA, RPS28, PENK, C5, DROSHA, GEMIN8P4, ARL2BP, SCAP, PIGS, CYBRD1, DCAF7, PKLR, TRAPPC13, SEM1,
SUN2, SHKBP1, FIMP1, SMG9, IGFBP2, ULK4, ACOT13, SERPINA6, PIP4P2, TSEN54, CCT3, MAGOHB, NCBP1, SNORD49B, ANXA2P2, GDI2, SNORD22, PRPF4, KIF20A, HAAO, TRIM68, PRF1, OSBPL2, MRPS15, SRRT,
CD68, DQX1, SMAD6, SNORD35A, GARRE1, MIR23AHG, PCK2, EMC6, ATF1, GAREM1, H2AC18, NCOA7, CAPN5, CTCFL, RANBP3, PTCD1, FMR1, UBXN7, SH2D4A, MIR4251, TPGS1, EFL1, PCLAF, TEN1-CDK3, PDX1,
MIR659, LINC02693, SPIRE1, LZTR1, C1QTNF6, FOS, RAB11A, PTBP2, SLC22A9, HLA-E, IVNS1ABP, PTPRU, MCM6, MAPK1IP1L, FBXL20, MRTFB, TRIM14, GTSF1L, BKGD, MIR141, CHCHD10, ELP2, ENO1, ITIH2, PNPLA2,
MARCHF2, CCNB1IP1, SLC5A11, CDA, CDK2AP1, ATPAF2, MACROH2A1, BTG1, CPEB3, PCID2, TOP1MT, CSTF1, MSRB1, GPX4, SENP3, RIN1, LOC644656, UBA5, SSBP1, RRAS, KLKP1, NR2F6, PLSCR2, UQCRC1, SLC7A5P1,
RNF40, KDM7A, MRGBP, CTNNB1, POGLUT1, MYO1F, LAMTOR3, TNP2, BBS4, HDAC7, LZIC, TBC1D24, TMC8, TMED2, IGSF8, BNIP3, ACSM3, PARP12, LRRC10, OR2AT4, SMC1A, ANKS4B, MRPL9, MIR376B, IDH1,
SHBG, SLC25A14, UBE2V2, PKMYT1, TNFRSF10B, EPS8L3, ABCC3, MBD2, PCDHB13, EIF4A2, C15orf40, CRCP, GPN2, FER, CXCL17, CHAF1A, HIP1R, ATOSA, STARD4, GINS2, UBXN6, SPRING1, LOC100128076, ING4, PPP1R26,
ERH, GLRX2, OSTM1, FANCL, EPDR1, REL, INTS5, CD38, REX1BD, SLC26A4, TBL1Y, RTN4IP1, TOMM34, FBXL21P, SLC25A42, ATP7B, DNAJA3, DNMBP, LINC02897, SRPK2, MGRN1, PUM3, GUF1, SRSF6, CLU,
DCAF5, CEP85, RNASEH2A, LY75, TBC1D32, TMCC1, SMAD1, MAP3K14, SSUH2, SNHG7, HSPA5, GABPB2, MIR4461, HS2ST1, MCM4, TRIM47, PYGO2, MIR4727, HIGD2A, NEURL3, IGFBP6, BIVM, SLC25A36, MCRIP1, REP15,
FLJ36000, DYRK1A, CDC42BPA, EGR1, ATP5PO, PROZ, CAPRIN2, SURF6, TAF11, GSTA7P, CTPS2, HOXB2, NDUFC2-KCTD14, MMD, PFKL, ACTR1A, PSME2, GPHN, MIR632, EEA1, TCTA, RRAGC, FLJ44511, SETD9, SNX33,
LOC100132356, ABRAXAS2, MISP, KCTD14, CCDC28A, CAPRIN1, RCN2, TFRC, UQCC6, MRPS31, CPOX, PDCD6IP, IFT70B, MMP11, PNCK, CARD11, CYP3A43, TMEM92, GFER, ASB15, ACO1, ASB1, CASTOR1, CCNJ, RPL7A,
SLC39A10, MAP3K5, SLC35F1, TFF1, SEC11A, TMEM82, POMT2, SNORD115-48, HOXC9, FITM2, USP45, DHRS7B, ACSL4, OBI1, SH2B1, HNRNPUL1, CPS1, ART4, MTARC2, GPR20, ACSL3, MIR1281, TMED4, STT3B, DIS3,
INPP5D, SNX5, TTYH3, LURAP1, ASPSCR1, GPRC5C, RALGAPA2, RFX7, SH3GLB2, AADAT, ATP1B1, MED13L, SMAP2, SMIM26, KAT5, FZR1, TREML2, DALRD3, SPG7, FBXW11, RNF150, YJU2, SNORD4B, DAZAP2, IRGM,
TCP11L2, COMT, NFATC2IP, LOC63930, SDCBP, STOML2, GGA3, TYROBP, LCLAT1, SPC25, C5orf34, CDK5RAP1, PRDX2, PEX1, SNX10, FBXO17, USP11, MIR30A, STAT5B, RALGAPB, FZD5, SLC27A2, LOC145783, MAL2, NR4A3,
NAPEPLD, CEP350, HECA, SLA2, HSPA6, MAGI1, SLC33A1, ARG2, SRGN, SERPINA7, MACIR, TDRKH, SRBD1, SNRNP35, PROX1, DNAH6, RHEBL1, AUH, SLIRP, RBM25, NEU3, MARCHF6, MTA3, KIF3B, MRAS,
TLCD3B, SMARCA5, TMEM64, PRTFDC1, FOXK2, KDM6A, SNRPB, CDR2, SAMHD1, CATSPERD, CERK, PNMT, ASB6, TM7SF2, AP1G1, CATSPER2P1, GOPC, LRP8, LOC148709, RANBP1, RBAK-RBAKDN, MCRS1, MRPL33, PARP11, LURAP1L,
ICAM4, CCL8, ACY1, SCARA3, SMIM10, SF3B1, CCT2, ATP6AP2, PPCS, ESD, SP4, IFFO1, METTL14, GRB2, ARHGEF2, EPS8, CCND3, ITPKC, RBL2, IPO8, DRG2, GPR107, ACER2, DEFB133, LOC100506801,
SIRT4, STIM2, UGT2A3, NBN, ACTR10, FBXO15, NPPB, ADGRV1, COX11, GTF2H1, PFKFB4, TMEM222, SFXN2, RHOA, IGSF23, DLD, MIR2277, ADI1, HCFC1, TMTC4, KMT5C, TEX10, SERPINB9, UTP14C, CAHM,
POLR2L, IFT38, CNOT6, MIR4756, NADK, EI24, KLHL7, SLC39A5, F2, ATP11B, PPP1R9A, GSTA2, MIMT1, LINC00479, OR4K5, CELSR2, BAZ2B, MIR1252, LMBR1, LINC00339, INTS1, ADAM10, RAB1A, C5orf15, C2orf15,
SLC35H1, UNC13B, SNRNP48, RNF125, SP2, CDK9, TAF5L, SYNJ2BP, RUBCN, CXXC5, TAF4, PYY, TRIM4, CCDC180, METTL25, ISOC1, BRCC3, ACAA2, MAB21L3, MIR148A, DHRS12, VSIR, RIC8A, MIGA2, ITGA2,
SAMD10, SETD6, NCK2, SRRD, ETNK2, LOC339807, NUP214, GGACT, SMC6, DESI1, LRRC36, DZIP3, RBM26-AS1, FUT2BP, C22orf46P, MRM1, ACYP1, AVPI1, SMPD2, LRRN3, MT1E, KPNA2, LCA5L, LINC00112, TMEM183A,
CPZ, TRIM5, LRP11, DCUN1D2, MIR3189, SUCO, SPOCD1, AGR2, NUMA1, TMEM53, MIR589, PDZK1, SSRP1, COX17, ARHGAP29, ACSL5, UBAC2, LINC00114, DDX3X, IGFLR1, TMEM260, EFCAB10, RBIS, PMM2, AGER,
MIR451B, GRB10, H2BC5, ERGIC3, FKBP4, SYTL1, GATAD2B, EFHB, PTPN21, GORASP2, H4C2, PRKACB, E4F1, EIF4G1, ZNF473CR, BRWD1-AS1, HEATR1, CFAP221, SLX4, MFAP3L, KCTD6, MFSD2B, MORC3, AIMP2, SNX18,
ABCC1, SLC16A11, OPN1SW, SOD1, SFN, CCDC43, CLIC4, CENPH, MRPS12, FYN, LGALS8, EFNA1, ERLN, PDE12, GAL3ST1, GRAMD1A, USH1G, AKR7A2, MARK2, CCDC198, HGD, EBPL, MIR130B, JAGN1, TPH2,
ALG1L1P, DNPEP, H4C12, TAOK1, SRSF5, SNORA10, MTR, PBK, DDX19B, RGL2, KRTAP10-12, SON, HERC5, ETFA, ACER3, RASAL2, SIVA1, FIG4, PCDHA7, TRAK2, IGF2R, PTAR1, ADAT3, AKT2, LSM11,
SMIM7, SH3TC1, MON2, GUCY1B2, CYP27A1, PREB, C11orf91, SLC26A11, LOC257396, ANKRD46, PPM1B, EPB41, JUNB, RPS20, RNF146, SECISBP2L, SLC5A10, DNAJC21, ACADVL, ANKRD6, SIL1, LSM7, CARD9, FUT1, DRAP1,
CCDC66, CD83, TM9SF4, CBX4, SND1-IT1, CHST15, C1orf198, C22orf23, STK10, PSMD10, C1orf52, CDCA5, PMS2P4, C11orf86, AGMAT, H3-3A, ARHGAP19, HOXB9, LRP1, CTBP1, TTC14, IMMP2L, CDK8, SARAF, CORO1B,
RPS6KA4, PUM2, TMEM87A, MIR135B, TMTC2, SESN3, PDIA5, IST1, TXNL4A, LAMC3, ASXL1, HYKK, NCOA4, HCFC2, SNORD24, SLC6A9, CFAP58, NUP62CL, MYL12A, MOSMO, PCOTH, MIR451A, PIM2, ITSN1, GATD3,
IDI1, C19orf53, KCNE1, HEATR5A, DNAJC10, KDM2A, STOML1, ANAPC13, APOH, TIA1, STAG1, CENPL, AKAP19, PACSIN2, TRMT44, MRPS6, RBM39, CASC3, CKS2, CAMLG, BICD1, UNC93A, MBTPS1, MIR15B, ASAP3,
TMEM106A, LYPLA1, PTP4A1, LOC554223, NOL6, HBD, LINC00471, GPR135, CBX6, SS18L1, RAD52, TBC1D22A, USP53, SYNC, MAN1A2, TFAM, SNURF, TTI1, TRMT13, UBXN10, MIR484, NIPAL2, DLX3, TMEM187, SLX9,
GLRA1, SQOR, DDB2, COPS6, RAB14, PIK3CA, PPP2R5B, MRPL23, OCIAD1, TCF12, RNF128, MATR3, LDAF1, TAS2R60, NRIP1, BNIP1, CEP112, MRS2, LOC100506746, ABCA11P, DIS3L, INHBE, ST3GAL2, SLC26A1, MALSU1,
DEDD, TAF1, SNORD71, FAM241A, ACBD3, SOX18, TMEM59, COPS9, FUT4, UROD, ASCC3, LRRIQ3, DNMT1, CCDC7, GPR161, FASTKD3, ID3, OR52A5, SCD, CFAP276, DCAF13, MIR330, HEATR5B, CYB5R3, GATAD2A,
TXNDC9, C1GALT1C1, SNORD68, ANKRD49, FAM114A2, GEMIN2, TNFRSF10A-DT, TBK1, MYADM, HPGDS, HMBS, MSX1, ACTR5, KDM6B, BICD2, HCCS, CPLANE1, PRPF6, HES6, ABCE1, OXLD1, STARD9, POLD2, PODNL1, ADISSP,
LOC286359, MIR4276, TUBB3, NOXA1, RELCH, SECISBP2, FICD, MIR146B, APOA1, EIF4EBP2, SH3BP2, GORAB, CHST3, CDC14B, MIR376A1, BORCS5, MIR1284, LDHA, MIR4256, YJU2B, PRDM16, KRTCAP3, POMK, MMP20, SLC4A1,
PGBD1, KCNN4, HILPDA, ESPN, TEPSIN, ENTREP3, SPMIP4, CPQ, IMPDH1, NQO2, HBG1, CFAP126, BAG3, MLLT3, MOCS3, SCOC, NHERF2, TSC22D4, NR2F1, C4orf33, CHD9, SUV39H2, UPK2, ORMDL1, TNS3,
SAGE1, SVOP, PPP4R1, BRIX1, DOCK4, NMB, TP53RK, BORCS7-ASMT, TULP3, MAML2, SURF2, TLE5, SAA3P, FLJ37201, EMC4, HSPB3, ACSL1, HIBADH, ATG5, MIR223, EIF3F, BOLA3, CEBPA, EPB42, PRDX1,
F2RL2, KLHL30, UBR2, CFAP210, SLC35F5, MIR1469, AGBL3, RELL1, LOC642846, SLF2, TMEM181, AZIN1, BBS12, GNAI2, PAPSS1, MLX, PDE8A, ARAP3, OTUB2, ABITRAM, CDC50CP, CMTM6, SMIM14, SLCO1B3, BUB3,
UNC5B, DDX19A, TELO2, PHLDB3, LOC100422737, MOCS2, LINC00574, ANXA2R, C2orf42, TTLL1, ASL, CCDC69, TAF4B, LPCAT3, KATNAL1, ARL6IP4, UBE2Q1, MDC1, GJD3, KLHL40, GRWD1, MRPL54, POLDIP2, BRWD3, LOC100130987,
MRPL2, PPAN-P2RY11, SEC23IP, ATL3, RIN3, CCDC50, APBA3, RPS8, RPL37, LOC100133315, CEP55, COMMD6, ACTL6B, ANXA7, SNORD28, LOC100507140, EVI5L, UBE2G1, CCDC144BP, CNPPD1, SUV39H1, LOC643542, GMEB2, TBCA, FTSJ1,
CALU, CTSA, CEP95, GGNBP1, KLHL5, URB1-DT, MIR3913-1, MCOLN1, TMEM94, P2RX6, PAIP2B, DUSP14, MESP1, POLG2, LOC100287792, MAVS, RNF6, NKD1, MYH10, DNAJB11, SNORA71D, SIRT6, SPTLC3, GANC, ANXA9,
LINC00111, SLFN13, ATP6V1C1, POLR1B, KATNA1, UFD1, BLOC1S3, STX10, DUSP23, TRIM6, NTAN1, BUB1B, GTPBP3, MCMDC2, BHMT2, PAF1, PDIA6, TSPYL2, AGMO, HCN3, ADGRA3, NAA50, DIO1, YWHAH-AS1, C3orf49,
PPP1R3F, NCOR2, IGDCC4, IRF2BP2, ABLIM1, ARRDC3, CANX, POLR3B, PEX11A, C16orf95, UBAP2L, SPAG17, OPN3, RNMT, LOC648987, HOOK1, TMED8, ARL1, EFNB2, KLF3, SNUPN, CFAP74, NDUFC1, PIK3C3, C2CD2L,
IL9, DYNLRB1, TESK1, TLE6, COG5, MIR4645, SMARCAD1, LOC283335, TOMM6, IFNGR1, MYSM1, NTHL1, MAP3K8, MIR3654, IQGAP2, ANKRD13A, SRSF11, HS6ST1, SNORD16, CD274, TMEM11, AFF1, KRR1, FN3K, REPIN1,
CCSER2, RHOG, UBC, H2BC13, UQCC3, BCL2L12, DDX52, TTPAL, RPS2, PCDHGA1, SNORD55, RELL2, TEKT4P2, URGCP, OSBPL9, ITGB3BP, MIR3615, CISH, NOL8, ACLY, ASH1L, ANKRD28, PTPDC1, OGA, ANKLE1,
PAQR8, MNT, PSAP, RFWD3, EIF1, POLG, SLC23A1, SPNS1, C11ORF48, CHST13, GBA1LP, CD226, H1-10, ALDH16A1, NHERF1, ASCC2, TMSB10, ANKRD18DP, CTU2, TMEM69, CXCL2, EIF4B, MIR4716, ANKRD34A, NINJ1,
COL20A1, PITRM1, FAM43A, TMEM184C, PARP2, BEX1, FCRLA, ARRDC1-AS1, SWI5, NCAPD2, SNF8, HIGD2B, RAD51B, USP10, CDK13, ADAMTS4, PLBD2, GRSF1, AHSG, H1-0, CAP2, EEF1AKMT2, LOC152225, CRYBB1, FCGRT,
PRSS3, ABCA8, PHF10, ADGRB3, KLHL20, PIGV, C8orf44-SGK3, DOHH, SSH2, PRDM4, RUFY2, TTC38, TM4SF19-DYNLT2B, LOC100130451, ANKRD36B, TPST1, TES, ADAMTSL5, CCT6B, KMT2D, GNG12, ESCO2, TERF2IP, PAMR1, STAM2,
CREBRF, NR2C1, LCN12, G0S2, POLQ, OXNAD1, EZH2, LOC100506083, METTL2B, PSMC3, EIF5, MEF2D, CBX2, TTPA, MTERF4, EIF4A3, EP300, SEC63, KCNMB4, LRRC47, TCEA3, PRXL2B, LCAT, FCSK, KRCC1,
LOC100630918, LOC100505666, FPGT, BZW2, MYO9A, TBCE, RBM24, TMEM8B, VAMP2, MIR4466, PTTG1, JMY, MAD2L1, MIR92A1, ISOC2, CADPS2, LRRC59, FAM13B, SARS1, KIF5A, AKAP10, RPLP0, TRMU, C10orf90, ARRDC5,
ATXN7L2, RAB3IP, PBLD, ABCA15P, PLIN2, ANXA5, FRG1, STKLD1, MRPS30, MIPOL1, EZH1, LOC646762, CD59, SNORA70G, ATG9A, TYSND1, CNTD1, DPM1, DAG1, SDC4, POLR3H, RND2, TMEM120A, SLC68A1, PDE11A,
MAP7D1, AP3M2, MAPRE1, NDRG2, RNASE4, AKR1C3, RPL21P44, RRP1B, RICTOR, HERPUD1, INO80, FGFR1, DNTTIP2, ASNSD1, MIR4521, TGS1, PBRM1, PHIP, AFDN-DT, ARL2, GZF1, IMMP1L, SNORD30, SDAD1, PDCD2,
UNC79, NRBP2, APOF, SLC7A9, HK2, TANGO6, HABP4, CCDC59, KPNA4, EDARADD, DLG5, KLHL27, MMS19, PCGF6, CCDC71, CTC1, MIR21, AP1M1, CDK11B, RPL11, POM121L2, PLCG1, LYG2, LOC728743, NEIL3,
MAGED1, MIR335, TRIM32, GON4L, BFSP1, MIR638, TEX2, NAA40, MRPL32, NFKBIB, NANP, MAP3K10, RNF224, ABCA6, BAAT, TAF6L, U2SURP, CWC27, SRM, PLPP5, CHMP5, RDX, PPP6C, MPND, SHB,
SH2D1A, CCDC146, BCAM, SNORA17B, MIR4666A, ATL2, MTAP, RAB4A, DMGDH, AQP3, SLC49A4, ACSS1, NCAPG2, THOC2, ATP13A3, AGTRAP, MIOS, BTF3, PSMD8, HS3ST3B1, SRRM1, TIGD4, MIR3973, MTPN, LOC284023,
CHRND, C2CD5, CA8, CCNC, BACH2, STYX, GPALPP1, RDH14, NR1H4, RNF13, LRRC75B, CCN2, P2RY8, UBE4B, RFC3, STK38L, ATN1, LPIN3, PRSS42P, RAP1GDS1, GALNT10, PINX1, TRIM72, CD2AP, IFT172,
HELB, CYP3A5, LEMD3, SMG6, NTPCR, MAGEB2, SPRED2, C19orf25, GLB1L, RPL29, SUMF2, MIR4779, ADAM17, NUP43, MAN2A2, MIR376A2, CYFIP2, RAD51L3-RFFL, LINC00597, CCDC126, UBE2Q2P1, RPS27L, LOC143666, CCDC107, CD8A,
TRPC4AP, IRS2, ACSM1, COL6A5, ROCK1P1, CPLX2, SNHG8, KLHDC8B, CABLES1, ALDOA, NFE2L1, SNRNP70, EWSR1, NDUFA2, EPHB3, SOX9, LOC148413, UFC1, CCDC9, GOLPH3, PIR, CELF3, PPP3CB, CARS1, RRN3,
CRIPTO3, NEU4, SLC12A4, COMMD10, PLEKHA8, DNAJC9, MICAL2, PPDPF, CARD19, SALL4, MET, CLK2, NR2C2, PTRHD1, ADM, CLUH, ATF4, CCN1, DNAJC27-AS1, PDE4D, LRPPRC, NHP2, OTOP2, UBE4A, CDC25B,
GCNT3, ABCF3, MSI2, ADHFE1, UACA, EAF1, KRTAP7-1, CCDC93, ACYP2, RBM34, COX15, MTBP, GPR160, H2BC20P, INO80C, RPSA2, ID1, SPAG8, UBE2A, SPAG16, ULK3, KLC1, P2RX1, AHI1, FAM47E,
GMIP, DANCR, TMEM184A, CTDSP1, HES3, ATF3, SUPT16H, HLCS, LINC01816, TPP2, DDX60L, MCM3AP-AS1, SLURP1, CHPT1, PHTF1, POU4F2, HSPE1, HSPG2, LOC100128164, TASOR2, HAVCR1, LHFPL2, CEP104, UPF3B, THAP11,
MIR9-1HG, KDM4B, SASH1, CLCF1, TLR5, LIM2, HPCAL1, KLHDC2, DSE, AP2B1, PSME1, ARHGEF40, KGD4, PPARGC1A, SNHG10, NCDN, SLC45A3, SPCS2, TMEM95, CHDH, CUL2, RERE, DHX29, LYZL6, SNORA38,
TRAPPC14, CIAO2B, TLCD4, FIGNL1, PUS7, IBTK, KARS1, KIAA0513, LOC645434, OAZ2, SELENOH, PIK3IP1, NARF, LOC374443, MIR3160-2, MIR4523, MIS18A, TBC1D19, CCDC90B, TAGLN2, MYORG, USP30, SEMA3C, HSBP1, FBXO44,
ARMC12, LDLR, ECI2, SSBP2, ST20-AS1, RFC5, PRKCD, HACE1, MLKL, TJP2, AKR1B15, LOC286059, INO80B-WBP1, KCTD5, L2HGDH, PLPPR3, PAIP2, EGOT, DIXDC1, PPM1H, BCS1L, TIPE1, PARN, HDGF, FAM117A,
COL9A2, TUBGCP6, GNPTAB, ALCAM, MNAT1, IGF1, RPL36AL, SLC17A5, TXLNA, RHOC, LOC100506178, RRP1, PAK4, GATAD1, LMBRD1, EPB41L2, NOC4L, SNORD12C, PRLR, SOAT2, SHF, TTF2, TRIM11, SRP54, THAP9,
PHKG2, IFT122, TFPT, KMT5B, LOC389247, MCFD2, LRRN4, ANKRD26, GPN1, ABL2, HRC, ECPAS, RPL37A, PPP1CB, MIR4657, COA6, MAPK14, FBXO8, BPHL, SEPHS2, SEC62, STON2, JPX, MYOM1, EXOC2,
AMACR, TMSB4X, BCL2L2, RTN4, BAIAP2L1, BRD9, EHF, RPS6KA3, SNORA3A, MRGPRX4, PRMT9, HDHD2, IFT74, CD63, MIR641, PRRG1, SLC8A2, MTNAP1, KPNB1, SHFL, TOP2B, CCDC178, RNF139, FKBP8, RNF215,
NIPBL, SMARCD2, PPRC1, LSMEM1, AAR2, C1orf159, SERPINI1, CCNB1, STMN2, FCHSD2, TMEM9, PTPN4, TARBP2, AAGAB, SGMS1, PDCD4, FCRLB, LOC100128361, ECHDC2, TMEM91, CDIN1, HOOK3, LMAN2, DPP10, BBIP1,
ULK1, FZD7, PDS5A, COMMD9, SEPTIN8, SNORA24, PITX1, PDGFRL, CTR9, NAXE, H2BC12, CERT1, SULT2B1, ARMC5, IP6K2, ZBED11, PACC1, TIMM17A, PRODH2, USP49, SERPINB8, OXSR1, EEF2KMT, ABCA17P, GPR108,
MRPL24, PET100, SPC24, SCAF8, EXOSC5, IFT52, KCNJ8, TRAF7, BLTP3B, DNAH14, SYF2, ARFGEF2, MED13, NBPF1, NUDT3, PCMTD2, GABARAP, TRAM1L1, MIR3652, EXOC7, CLEC16A, DNAJA1, POLE4, SLC30A1, FBXW8,
TMT1A, NUP107, REV1, MUM1, ALAD, PSMD7, FFAR1, RAP1GAP, COPS7B, RPL35, EMD, F8, PHF8, OSER1, IZUMO1, SMIM13, MRPL3, MAFA, TBP, HOXD1, ANKRD50, PLK2, LINC00612, MIR19B1, EMSY,
CARM1, KDM2B, RAB3C, FBXL15, TMEM126B, PPAT, ABCC2, DMTN, DHRS4-AS1, NR0B2, MIR505, PSMB3, SYCN, MIR1915HG, ESRP2, KBTBD3, PHACTR4, CHLSN, TOX4, CHEK2, LRIG3, LOC100507250, PIGL, PRPF8, H4C4,
SLC39A6, TMED7, ENSA, ANKHD1-EIF4EBP3, TP53BP2, SMNDC1, GSG1, COG3, RAB22A, NEBL, MANBAL, IER2, FLJ37035, SPRY3, SDR39U1, RSKR, ATP6V1G1, CNOT7, DHX58, DNM2, G3BP2, CHMP2B, MOB2, AMPD2, SPDYC
